Gene list: EPHB2
Species: Homo sapiens
Database: Harmonizome dataset Pathway Commons Protein-Protein Interactions
Description: EPH receptor B2. This gene encodes a member of the Eph receptor family of receptor tyrosine kinase transmembrane glycoproteins. These receptors are composed of an N-terminal glycosylated ligand-binding domain, a transmembrane region and an intracellular kinase domain. They bind ligands called ephrins and are involved in diverse cellular processes including motility, division, and differentiation. A distinguishing characteristic of Eph-ephrin signaling is that both receptors and ligands are competent to transduce a signaling cascade, resulting in bidirectional signaling. This protein belongs to a subgroup of the Eph receptors called EphB. Proteins of this subgroup are distinguished from other members of the family by sequence homology and preferential binding affinity for membrane-bound ephrin-B ligands. Allelic variants are associated with prostate and brain cancer susceptibility. Alternative splicing results in multiple transcript variants. [provided by RefSeq, May 2015] (NCBI Entrez Gene Database, 2048)
Link: http://www.ncbi.nlm.nih.gov/gene/2048
Set type: interacting protein
Association: protein-protein associations from low-throughput or high-throughput protein-protein interaction data
Measurement: association by data aggregation

Genes (714):
AAK1, ABI1, ABL1, ABL2, ABR, ACAP2, ACOX3, ACP1, ACSF2, ACTB, ACTN4, ACVR1, ACVR1B, ACVR2A, ACVR2B, ADAM28, ADCK1, ADK, ADRM1, AFDN, AFF4, AGK, ALDOA, ALK, ALPK3,
ANAPC5, ANAPC7, ANKFY1, ANP32A, ANXA2, ANXA6, ANXA9, AP1S1, AP2A1, AP2A2, AP2B1, AP2M1, AP3B1, AP3D1, AP3M1, AP3S1, APH1A, APH1B, APPL2, AQP1, ARAF, ARAP3, ARCN1, ARF6, ARFGEF1,
ARFGEF2, ARFRP1, ARHGAP1, ARHGAP17, ARHGAP18, ARHGAP8, ARHGEF1, ARHGEF10L, ARHGEF2, ARHGEF26, ARHGEF6, ARL15, ARL2, ARL5A, ARL6IP1, ARL8B, ATAD3B, ATF2, ATG3, ATM, ATP5F1A, ATP5F1B, ATP5F1C, ATP6V0C, ATP6V1A,
ATP6V1B2, ATP6V1C2, ATP6V1D, ATP6V1E1, ATP6V1H, ATR, AURKA, AURKB, AZI2, BAIAP2, BCAP31, BCL2, BCR, BIN1, BLK, BLOC1S1, BLOC1S2, BLOC1S4, BMP2K, BMPR1A, BNIP1, BRAF, BRD3, BRD4, BTK,
C2CD5, CAB39, CAD, CALM1, CALR, CAMK2A, CAMK2B, CAMK2D, CAMK2G, CAMKK2, CASK, CCNH, CDC23, CDC42, CDC42BPB, CDC42BPG, CDC42SE2, CDIPT, CDK1, CDK11A, CDK12, CDK13, CDK2, CDK3, CDK5,
CDK7, CDK9, CHEK1, CHMP6, CHP1, CIB1, CISD2, CKAP5, CLASP2, CLCN7, CLK1, CLN5, CLPB, CLTA, COG3, COG4, COG5, COPB1, COPB2, COPE, COPZ1, COQ8A, CPLX1, CRK, CSK,
CSNK1A1, CSNK1A1L, CSNK1D, CSNK1E, CSNK1G1, CSNK1G2, CSNK1G3, CSNK2A1, CSNK2A2, CSNK2B, CTSA, CUX1, DCK, DCTN2, DCTPP1, DDR1, DGKQ, DIAPH1, DNM1L, DOCK1, DOCK5, DOK1, DOK2, DOP1B, DTNBP1,
DUSP3, DVL1, DVL2, DVL3, DYNC1I2, DYNC1LI1, DYNC1LI2, DYNLL1, DYNLRB1, DYRK1A, ECSIT, EFNA5, EFNB1, EFNB2, EFNB3, EGFR, EHD1, EHD4, EIF2AK1, EIF2AK4, EIF3J, ELMO3, EPB41L2, EPB41L5, EPHA2,
EPHA5, EPHA7, EPHB1, EPHB3, EPHB4, ERBB3, ERBIN, ERF, ERGIC1, ERGIC2, ERLIN2, EXOC1, EXOC2, EXOC3, EXOC4, EXOC5, EXOC6, EXOC7, EXOC8, EXPH5, FER, FERMT1, FES, FGD3, FGD4,
FGFR1, FGR, FIG4, FLII, FNBP1L, FOS, FRK, FRYL, FYN, G3BP1, GADD45GIP1, GAK, GALC, GAPVD1, GBA1, GBF1, GDI2, GFPT1, GIT1, GM2A, GNA11, GNAQ, GOLGA7, GOLIM4, GOLPH3,
GOLPH3L, GOLT1B, GOPC, GOSR1, GOSR2, GPRC5A, GRAMD1A, GRB2, GRIN1, GRIN2B, GRTP1, GSK3A, GSK3B, GTPBP1, HAUS1, HAUS3, HAX1, HCK, HGS, HIP1, HIP1R, HIPK1, HLA-B, HMMR, HNRNPU,
HOOK1, HOOK2, HRAS, HRNR, HSP90AB1, HTT, IGF1R, ILK, INPPL1, INSR, IRF9, IST1, ITPK1, ITSN1, JAK1, JAK2, KALRN, KHDRBS1, KIF11, KIF5B, KIT, KLC1, KLC2, KLC4, KNTC1,
KRAS, KSR1, L1CAM, LAMP1, LAMP2, LAMTOR3, LANCL1, LCK, LEMD3, LIMK1, LIMK2, LIN7C, LRBA, LSG1, LSM14A, LYN, MAD2L1, MAP1S, MAP2K1, MAP2K2, MAP2K3, MAP2K4, MAP3K11, MAP3K2, MAP3K3,
MAP3K4, MAP3K7, MAP4K2, MAP4K4, MAP4K5, MAPK1, MAPK10, MAPK13, MAPK14, MAPK15, MAPK3, MAPK6, MAPK8, MAPK9, MAPKAPK2, MARK1, MARK2, MARK3, MARK4, MCM2, MELK, MLLT1, MMP2, MMP9, MNAT1,
MOB1B, MON2, MOSPD2, MTOR, MVB12A, MVP, MYL12A, MYO6, MYOF, NAAA, NAGLU, NAPA, NAPG, NCAPG, NCK1, NCK2, NCSTN, NEDD1, NEK11, NEK6, NEK9, NEU1, NF1, NF2, NIBAN2,
NKIRAS2, NLK, NQO2, NRAS, NSF, NTRK1, NUDC, NUP153, OSBP, OSBPL11, OSBPL3, OSBPL8, OXSR1, PACSIN2, PAK1, PAK2, PAK3, PAK4, PCTP, PCYOX1, PDCD4, PDE4A, PDHA1, PDPK1, PDS5A,
PDS5B, PDZD8, PGAM5, PHKG2, PHLDA2, PHLDA3, PICK1, PIK3C2A, PIK3C2B, PIK3C3, PIK3CA, PIK3CB, PIK3CD, PIK3CG, PIK3R1, PIK3R2, PIK3R3, PIK3R4, PIP4K2A, PIP4K2B, PIP4K2C, PIP5K1A, PIP5K1B, PIP5K1C, PITPNA,
PITPNM1, PKMYT1, PKN1, PKN3, PLA2G4A, PLCG1, PLEK2, PLEKHA1, PLEKHF2, PLIN3, PLK1, PLK4, PMF1, PPM1B, PPP1CA, PPP2R1B, PPP2R2A, PPT1, PRKAA1, PRKAB1, PRKAB2, PRKAG1, PRKAR2A, PRKCA, PRKCB,
PRKCD, PRKCG, PRKCQ, PRKD2, PRKDC, PSAP, PSEN1, PSEN2, PSENEN, PTEN, PTK2, PTK2B, PTK6, PTP4A1, PTP4A2, PTPN1, PTPN13, PTPN18, PTPN6, PTPN9, RAB13, RAB18, RAB1A, RAB1B, RAB20,
RAB21, RAB25, RAB2A, RAB35, RAB3GAP2, RAB43, RAB5A, RAB5B, RAB7A, RAB8A, RAB9A, RABL2A, RAC1, RALA, RALB, RANBP1, RANGAP1, RAP1A, RAP1GDS1, RAP2B, RASA1, RB1, RBL1, RBX1, REPS1,
RHEB, RHOA, RHOF, RHOG, RHOT1, RHOT2, RIC8A, RIN1, RINT1, RIPK2, RMND1, ROCK1, ROCK2, RPS6KA1, RPS6KA2, RPS6KA3, RPS6KA4, RPS6KA5, RPS6KA6, RRAS, RRAS2, RSU1, RUFY1, RYK, SACK1A,
SACM1L, SCAMP1, SCAMP2, SCAMP3, SCAMP4, SCARB2, SCFD2, SCYL1, SDC2, SDCBP, SDF4, SEC16A, SEC22B, SEC31A, SEC61A1, SEC61B, SEC61G, SEL1L, SELENBP1, SEPTIN10, SEPTIN11, SEPTIN2, SEPTIN7, SEPTIN8, SEPTIN9,
SFT2D2, SGK1, SGK3, SH2D3A, SH2D3C, SH3BP1, SH3GL2, SH3GLB1, SH3GLB2, SHC1, SHD, SIGMAR1, SIK2, SIK3, SKP1, SLC30A9, SLK, SMAD2, SMAD4, SMC1A, SMC3, SMC4, SNAP23, SNAP29, SNAPIN,
SNF8, SNTB2, SNX1, SNX12, SNX13, SNX14, SNX15, SNX17, SNX2, SNX27, SNX3, SNX4, SNX5, SNX6, SNX7, SNX8, SNX9, SPC25, SPEG, SRC, SRRM2, SSB, STAM, STARD7, STAT1,
STAT3, STAT5A, STAT5B, STAT6, STEAP3, STK16, STK38, STK39, STOML2, STX12, STX17, STX18, STX3, STX4, STX5, STX7, STXBP2, STXBP3, SYK, SYNJ1, SYNJ2BP, TAGLN2, TANK, TAOK1, TAOK3,
TAP1, TAP2, TBC1D1, TBC1D10B, TBC1D15, TBC1D17, TBC1D4, TBC1D9B, TBK1, TBKBP1, TEC, TELO2, TESK2, TGFBR1, TGFBRAP1, TIAM1, TJP2, TLN1, TM9SF1, TMED1, TMEM94, TMX1, TNFAIP8, TNFRSF14, TNIK,
TNK1, TNK2, TRAPPC3, TRAPPC4, TRAPPC5, TRIM28, TSC1, TSG101, TTC19, TTI1, TTN, TUBA1B, TUBGCP2, TXLNA, TYK2, UBC, ULK3, UNC93B1, URGCP, USE1, USO1, USP9X, VAC14, VAMP3, VAPA,
VAPB, VASP, VAV2, VAV3, VEGFA, VPS11, VPS16, VPS18, VPS25, VPS26A, VPS28, VPS29, VPS33A, VPS33B, VPS35, VPS36, VPS37B, VPS39, VPS45, VPS51, VPS52, VRK1, VTA1, WASH2P, WASHC4,
WASHC5, WDFY1, WDFY3, WEE1, WLS, XPO4, XPO7, XPOT, YES1, YIF1A, YKT6, ZFPL1, ZW10, ZWILCH
